# GUCCCAC

Organism: Homo sapiens
Source: miEAA, miRBase Seed family mature

microRNAs (1):
hsa-miR-4433a-5p
